Gene set: Choanal Atresia
Species: Homo sapiens
Database: Harmonizome dataset DisGeNET Gene-Disease Associations
Description: OMIM mapping confirmed by DO. [SN]. (Human Disease Ontology, DOID_9574)
Link: https://www.disgenet.org/browser/0/1/0/C0008297
Set type: disease
Association: gene-disease associations curated from genetic association studies
Measurement: genetic association by data aggregation from genome-wide association and other genetic association studies

Genes (104):
ALDH1A3 ANTXR1 ARID1B ARVCF BCR BPTF BRCA1 BRCA2 BRIP1 CDC45 CDON CHD7 COMT CRIPTO CRKL DHCR7 DHODH DISP1 DLL1 EFTUD2 ERCC4 ERF FAM20C FANCA FANCB
FANCC FANCD2 FANCE FANCF FANCG FANCI FANCL FANCM FGF8 FGFR1 FGFR2 FGFR3 FOXE1 FOXH1 GAS1 GLI2 GLI3 GP1BB HDAC8 HIRA IGBP1 IRF6 ITCH JMJD1C KMT2A
LMNA MAD2L2 MAPK1 MBTPS2 MED12 NBN NFIX NIPBL NODAL OFD1 PALB2 POLR1A POLR1C POLR1D POR PTCH1 PTDSS1 PTH1R PTPN14 RAD21 RAD51 RAD51C RDH10 RFWD3 RPL11
RREB1 SALL4 SEC24C SEMA3E SETD5 SHH SIX3 SLX4 SMC1A SMC3 SMCHD1 SPINT2 SUFU TBX1 TCOF1 TCTN3 TGIF1 TP63 TTF2 TWIST1 TXNL4A UBE2T UFD1 USP9X WNT3
XRCC2 ZIC2 ZMPSTE24 ZNF335
